Disease: nuclear type mitochondrial complex I deficiency 18
Species: Rattus norvegicus
Database: Rat Genome Database disease ontology annotations
Description: A nuclear type mitochondrial complex I deficiency that has material basis in homozygous or compound heterozygous mutation in the NDUFAF3 gene on chromosome 2p21.31.
Identifier: DOID:0112070
Synonyms: MC1DN18
Parent terms: is a autosomal recessive disease; is a nuclear type mitochondrial complex I deficiency
Evidence codes: ISO sequence orthology

Genes annotated directly (1):
- Ndufaf3 (NADH:ubiquinone oxidoreductase complex assembly factor 3): ISO from OMIM; ISO from ClinVar PMID:25741868
